Organism: Rattus norvegicus
Source: Rat Genome Database, Mammalian Phenotype annotations

Genes whose perturbation gives this phenotype (1):
- Adcy3 (adenylate cyclase 3): PMID:40492272

Further genes annotated to more specific terms (13):
Krtcap3, Cckar, Sod3, Prlhr, Ghsr, Bmal1, Pmch, Glp1r, Cdh13, Fmr1, Lepr, Mc4r, Gpr162

Phenotype: abnormal eating behavior
altered ability to consume foods or atypical consumption pattern
Identifier: MP:0001431
Synonyms: abnormal eating behaviour
Parent terms: is a abnormal consumption behavior
Child terms with annotated genes: abnormal food preference (2); abnormal food intake (13)
